Organism: Homo sapiens
Source: MSigDB 2026.2.Hs, GO biological process

Members (226):
ABHD17A, ABL1, ACACB, ACTN3, ADCY10, ADNP, AGR2, AGRN, AKAP6, ANAPC2, APOE, APP, ARHGAP4, BASP1, BBS2, BCL11A, BDNF, BMP10, BMPR1A, BMPR2, CACNG7, CAPN3, CAV3, CCNB1, CD36,
CDH1, CDH2, CDK1, CDKL3, CDKL5, CDKN1A, CDKN1B, CFL1, CLASP2, CPNE5, CPNE6, CPNE8, CPNE9, CTDP1, CTTN, CXCL12, DCC, DIP2B, DISC1, DLL1, DNM2, DSCAM, DUSP10, DUSP6, EDN1,
EFNA5, EPHA7, EPPK1, ERBB4, EZR, FGF13, FGF2, FGFR2, FGFR3, FOXP1, FTO, G6PD, GDF15, GDI1, GH1, GHR, GHRH, GHRHR, GHRL, GHSR, GLI1, GNAS, GOLGA4, GSK3A, GSK3B,
IGF1, IGF2, INSR, ISLR, ISLR2, ITSN2, JUP, KCNK2, KIAA0319, L1CAM, LATS1, LATS2, LEP, LIMK1, LIN7A, LIN7B, LIN7C, MACF1, MAG, MAP1B, MAP2, MAP3K13, MAPK1, MAPT, MBD5,
MEF2C, MEGF8, MFSD2A, MIR1-1, MIR199A1, MIR199B, MIR19A, MIR19B1, MIR200B, MIR204, MIR208A, MIR222, MIR25, MIR29B1, MIR509-1, MIR548C, MIR590, MIR873, MSTN, MT3, MUL1, MUSK, MYCBP2, MYOZ1, NACA,
NEDD4L, NIPBL, NOG, NOTCH1, NRCAM, NRG1, NRP1, NTN1, OLFM1, OSTN, P2RX5, PAFAH1B1, PAK1, PDZD11, PIM1, PLAA, PLCB1, PLS1, PLXNA3, PLXNA4, POU4F2, PPARA, PPARD, PPIB, PRKN,
PROX1, PTCH1, PTEN, PTPRS, PUM2, RAB21, RASAL1, RBP4, RBPJ, RGMA, RGS2, RGS4, RIMS1, RIMS2, RNF157, RNF6, RTN4, RTN4R, RUFY3, RUNX1, SEMA3A, SEMA3G, SEMA4D, SEMA5A, SEMA6C,
SEMA6D, SEMA7A, SH3PXD2B, SHTN1, SIN3A, SIX1, SIX4, SLC23A2, SLC6A4, SLIT1, SMAD7, SMO, SMURF1, SOD1, SOX15, SPAAR, SPP1, STAT5A, STAT5B, SYT1, SYT17, SYT2, SYT3, SYT4, TBX2,
TBX20, TBX5, TGFBR1, TGFBR3, TOMM70, TP73, TRIM46, TRPC5, TRPV2, TWF2, ULK1, ULK2, UNC13A, VEGFA, VGLL4, VIL1, VIM, WT1, WWC1, WWC2, WWC3, YAP1, YY1, ZFPM2, ZFYVE27,
ZP3

Set: GOBP_REGULATION_OF_DEVELOPMENTAL_GROWTH
regulation of developmental growth
Exact source: GO:0048638
